# sensory perception

Organism: Drosophila melanogaster
Source: Gene Ontology annotations
Aspect: biological process
Further genes annotated only to more specific terms: 425
Evidence codes: IBA biological aspect of ancestor; IEA electronic annotation

The series of events required for an organism to receive a sensory stimulus, convert it to a molecular signal, and recognize and characterize the signal. This is a neurological process.

Genes annotated directly: involved in, IBA (4):
CG32683, Arr2, Arr1, krz

Genes annotated directly: involved in, IEA (13):
Ekar, Grik, GluRIIB, GluRIID, Cdc14, GluRIIC, KaiR1D, CG11155, clumsy, GluRIIE, GluRIIA, Nmdar1, Nmdar2

Identifier: GO:0007600
Parent terms: is a nervous system process
Child terms with annotated genes: sensory perception of chemical stimulus (323); proprioception (6); sensory perception of pain (14); detection of stimulus involved in sensory perception (219); sensory perception of temperature stimulus (12); sensory perception of light stimulus (25); sensory perception of mechanical stimulus (87); magnetoreception (1); sensory perception of humidity (1)
